# V5L.pppaa

Organism: Caenorhabditis elegans
Source: Alliance of Genome Resources curated wild-type expression

Anterior daughter cell of V5L.pppaa, fuses into postembryonic large hypodermal syncytium in male.

Genes expressed here (1):
- eff-1 (Protein kinase domain-containing protein): (comma embryo Ce, immunohistochemistry) PMID:26854231

Identifier: WBbt:0004223
Parent terms: is a hyp7 precursor cell
